Organism: Homo sapiens
Source: Harmonizome
Phenotype-causing gene mutations of human phenotypes from disease knowledgebases

HSD17B10 (infantile axial hypotonia; Muscular hypotonia (abnormally low muscle tone) affecting the musculature of the trunk and with onset in infancy. (Human Phenotype Ontology, HP_0009062))
LIFR, SMARCA2 (abnormal nasal base; An anomaly of the nasal base, which can be conceived of as an imaginary line between the most lateral points of the external inferior attachments of the alae nasi to the face. (Human Phenotype Ontology, HP_0012808))
ALX1, NBAS (abnormality of the glabella; An abnormality of the glabella. (Human Phenotype Ontology, HP_0002056))
NECTIN1 (progressive hypotrichosis; Progressively reduced or lacking hair growth. (Human Phenotype Ontology, HP_0002296))
GAMT (progressive extrapyramidal movement disorder)
MPZ, PMP22 (upper limb postural tremor; A type of tremors that is triggered by holding an arm in a fixed position. (Human Phenotype Ontology, HP_0007351))
ANKH, GJA1 (fullness of paranasal tissue; Increased bulk of tissue alongside the nose. The fullness can be caused by both bony and soft tissues. (Human Phenotype Ontology, HP_0012812))
KIF21A, PHOX2A (restrictive external ophthalmoplegia; Fibrosis of the external ocular muscles such that the eyes of affected individuals are partially or completely fixed in a strabismic position. Residual eye movements are significantly limited. (Human Phenotype Ontology, HP_0007936))
APOA1, CST3, FGA, GSN, LYZ (generalized amyloid deposition; A diffuse form of amyloidosis. (Human Phenotype Ontology, HP_0003216))
PRPS1, SLC22A12 (uric acid nephrolithiasis)
VPS13A (progressive choreoathetosis)
KDM5C (talipes calcaneovarus; A congenital deformity characterized by a dorsiflexed, inverted, and adducted foot, i.e., a combination of talipes calcaneus and talipes varus. (Human Phenotype Ontology, HP_0008124))
CASP10, FAS, FASLG (chronic noninfectious lymphadenopathy; A chronic form of lymphadenopathy that is not related to infection. (Human Phenotype Ontology, HP_0002730))
SMAD4, ZEB2 (generalized muscle hypertrophy; Hypertrophy (increase in size) of muscle cells in a generalized (not localized) distribution. (Human Phenotype Ontology, HP_0003720))
AIRE, ALMS1, IL21R (chronic hepatitis)
ALG3 (food intolerance; A detrimental reaction to a food, beverage, food additive, or compound found in foods that produces symptoms in one or more body organs and systems that is not mediated by an immune reaction. (Human Phenotype Ontology, HP_0012537))
CFAP298, CATSPER1, DNAAF5, RSPH9, ZMYND10 (abnormal sperm motility; An anomaly of the mobility of ejaculated sperm. (Human Phenotype Ontology, HP_0012206))
RMRP (sparse facial hair; Reduced number or density of facial hair. (Human Phenotype Ontology, HP_0007464))
ALDH18A1, APOB, CHRDL1, EPHX2, KERA, LDLR (corneal arcus; OMIM mapping confirmed by DO. [SN]. (Human Disease Ontology, DOID_11342))
GDF6 (cervical vertebral fusion (c2/c3))
PSEN1, PSENEN (chronic furunculosis; A furuncle (boil) is a skin infection involving an entire hair follicle and nearby skin tissue. Chronic furunculosis refers to recurrent episodes of furuncles, often caused by recurrent staphylococcus infection. (Human Phenotype Ontology, HP_0011132))
ROBO3 (progressive ophthalmoplegia)
DHCR7, VIPAS39, VPS33B (cholestatic liver disease)
ST3GAL5 (hyporeflexia of upper limbs; Reduced intensity of muscle tendon reflexes in the upper limbs. Reflexes are elicited by stretching the tendon of a muscle, e.g., by tapping. (Human Phenotype Ontology, HP_0012391))
CHD7, SEMA3E (posterior choanal atresia; OMIM mapping confirmed by DO. [SN]. (Human Disease Ontology, DOID_9574))
GLI2, OTX2, TBX3 (ectopic posterior pituitary; An abnormal anatomical location of the posterior lobe of the hypophysis, also known as the neurohypophysis. The posterior pituitary is normally present in the dorsal portion of the sella turcica, but when ectopic is usually near the median eminence. This defect is likely to be due to abnormal migration during embryogenesis. (Human Phenotype Ontology, HP_0011755))
AVPR2, BSND, CLCNKA, CLCNKB, KCNJ10 (abnormal urine sodium concentration; An abnormal concentration of sodium in the urine. (Human Phenotype Ontology, HP_0012603))
PCARE, GUCY2D, RPE65 (fundus atrophy)
AQP5 (diffuse palmoplantar keratoderma)
GDF6 (abnormal vertebral segmentation and fusion)

Collection: HPO Gene-Disease Associations
